Organism: Homo sapiens
Source: miEAA, NPInter precursor

microRNAs (5):
hsa-mir-216b, hsa-mir-421, hsa-mir-6838, hsa-mir-181d, hsa-mir-181c

microRNA set: NONHSAG018767
